Organism: Saccharomyces cerevisiae
Source: YeastCyc, ConsensusPathDB

Genes (4):
TRM12, TRM5, TYW1, TYW3

Pathway: 7-(3-amino-3-carboxypropyl)-wyosine biosynthesis
